Organism: Gallus gallus
Source: Gene Ontology annotations
Aspect: biological process
Evidence codes: IEA electronic annotation

Genes annotated directly (2):
- PINK1 (PTEN induced putative kinase 1): involved in, IEA
- SLC25A33 (solute carrier family 25 member 33): involved in, IEA

Further genes annotated to more specific terms (4):
ETFRF1, MLXIPL, PPIF, SIRT3

GO term: regulation of oxidative phosphorylation
Any process that modulates the frequency, rate or extent of the chemical reactions and pathways resulting in the phosphorylation of ADP to ATP that accompanies the oxidation of a metabolite through the operation of the respiratory chain. Oxidation of compounds establishes a proton gradient across the membrane, providing the energy for ATP synthesis.
Identifier: GO:0002082
Synonyms: OXPHOS
Parent terms: is a regulation of aerobic respiration
Regulates: regulates oxidative phosphorylation
Child terms with annotated genes: negative regulation of oxidative phosphorylation (3); positive regulation of oxidative phosphorylation (1)
